RNA polymerase II CTD heptapeptide repeat S5 kinase activity
Nakaseomyces glabratus CBS 138, Gene Ontology annotations

Catalysis of the reaction: ATP + RNA polymerase II large subunit CTD heptapeptide repeat (consensus YSPTSPS) = ADP + H+ + RNA polymerase II large subunit phosphoserine (position 5).

Identifier: GO:0140836
Synonyms: RNA polymerase II C-terminal domain S5 kinase activity
Parent terms: is a RNA polymerase II CTD heptapeptide repeat kinase activity
Aspect: molecular function
Evidence codes: IEA electronic annotation

Genes annotated directly (2):
- CAGL0H10318g: enables, IEA
- CAGL0I08349g: enables, IEA
